Organism: Homo sapiens
Source: DisGeNET, curated associations
Class: Finding

Associated genes (5):
- CYP2D6 (cytochrome P450 family 2 subfamily D member 6 (gene/pseudogene)): score 0.30; CTD; 1 papers
- GCH1 (GTP cyclohydrolase 1): score 0.30; CTD; 1 papers
- NPY (neuropeptide Y): score 0.30; CTD; 1 papers
- NTS (neurotensin): score 0.30; CTD; 1 papers
- PDE8B (phosphodiesterase 8B): score 0.30; CTD; 1 papers

Disease: Nuchal Rigidity
UMLS: C1320474
